Char syndrome ORPHA:46627
Homo sapiens, Enrichr library Orphanet Augmented 2021

Set type: genes associated with a disease
Resource: http://www.orphadata.org/

Genes (101):
TRIL, IRX1, CRABP1, TFAP2B, EFS, NLGN4X, PDZRN3, NEUROD4, TRIM67, SEMA5B, SLITRK6, IRX2, MAPK10, LRRC4C, GRIK3, MAP2, NTRK2, FSTL5, NKAIN1, DRD2, ZIC1, MAP6, ELAVL4, CNTN6, FABP7,
FREM1, ZIC4, ROBO2, SLC18A3, NXPH1, ID4, TENM2, CCDC177, CACNG4, CELF3, SOSTDC1, PTN, PTPRZ1, ABCA12, CADM3, CA10, CDON, THSD7A, PCDHA2, NHLH2, PCDHA8, IGSF3, CLVS2, CNTN4, STMN2,
PCP4, RIMBP2, DLK1, ERBB4, CNTN1, POU3F4, ZNF423, RGS8, NELL1, CNTFR, ST8SIA2, ELAVL3, SCGB2A2, TAGLN3, TENM4, FRZB, MARCHF11, CBLN1, GAP43, DCC, OLFM3, PCDHA12, NOL4, SCRT2, SORCS1,
NCKAP5, CSRNP3, PHYHIPL, PHOX2B, MAB21L1, PCDHA3, TUBB2B, DCX, IGFBP5, SOX11, CRMP1, TSPAN11, TFAP2A, GRIA2, NSG2, SOX1, PCDHA11, CTNND2, LRP2, BOC, VANGL2, ASCL1, ADGRL3, PI15, PAX3,
EFNB3
